Cell type: Natural killer (NK) cells, Skin
Species: Homo sapiens
Database: singleCellBase
Papers: Estimation of immune cell content in tumour tissue using single-cell RNA-seq data | A Cancer Cell Program Promotes T Cell Exclusion and Resistance to Checkpoint Blockade | Clonal replacement of tumor-specific T cells following PD-1 blockade | Transcriptome landscape of myeloid cells in Human skin reveals diversity, rare populations and putative DC progenitors
Tissue: Skin

Markers, PMID 29230012 (8):
FCGR3A FCGR3B KLRB1 KLRC1 KLRD1 KLRF1 KLRK1 NCAM1

Markers, PMID 30388455 (17):
- NCR1 (natural cytotoxicity triggering receptor 1)
- SIGLEC7 (sialic acid binding Ig like lectin 7)
- KLRK1 (killer cell lectin like receptor K1)
- NCAM1 (neural cell adhesion molecule 1)
- KLRC1 (killer cell lectin like receptor C1)
- KLRD1 (killer cell lectin like receptor D1)
- ITGAX (integrin subunit alpha X)
- IL2RB (interleukin 2 receptor subunit beta)
- SLAMF7 (SLAM family member 7)
- ITGAM (integrin subunit alpha M)
- B3GAT1 (beta-1,3-glucuronyltransferase 1)
- CD244 (CD244 molecule)
- SLAMF6 (SLAM family member 6)
- KLRB1 (killer cell lectin like receptor B1)
- CD69 (CD69 molecule)
- ITGA2 (integrin subunit alpha 2)
- KLRA1P (killer cell lectin like receptor A1, pseudogene)

Markers, PMID 31359002 (2):
KLRC1, KLRC3

Markers, PMID 31836271 (1):
- NKG7 (natural killer cell granule protein 7)
